Organism: Macaca mulatta
Source: Gene Ontology annotations
Aspect: biological process
Evidence codes: IEA electronic annotation

Genes annotated directly (1):
- MEGF10 (multiple EGF like domains 10): involved in, IEA

Further genes annotated to more specific terms (13):
- DLL1 (delta like canonical Notch ligand 1)
- LMOD3 (leiomodin 3)
- WNT3A (Wnt family member 3A)
- MYF6 (myogenic factor 6)
- MYOD1 (myogenic differentiation 1)
- SHOX2 (SHOX homeobox 2)
- IGF2 (insulin like growth factor 2)
- TGFB1 (transforming growth factor beta 1)
- CTNNB1 (catenin beta 1)
- MYOG (myogenin)
- MYF5 (myogenic factor 5)
- ACTN3 (actinin alpha 3)
- MEF2C (myocyte enhancer factor 2C)

GO term: regulation of skeletal muscle tissue development
Any process that modulates the frequency, rate or extent of skeletal muscle tissue development.
Identifier: GO:0048641
Parent terms: is a regulation of striated muscle tissue development
Regulates: regulates skeletal muscle tissue development
Child terms with annotated genes: negative regulation of skeletal muscle tissue development (1); positive regulation of skeletal muscle tissue development (12)
